gga-miR-12290-5p
Gallus gallus, miRDB v6.0

Method: targets predicted by MirTarget, scored from 50 to 100; a score above 80 is most likely real

Predicted targets, score 80 to 90 (27):
- HMGA1 (high mobility group AT-hook 1)
- TBKBP1 (TBK1 binding protein 1)
- SLC16A6 (solute carrier family 16 member 6)
- ENPP6 (ectonucleotide pyrophosphatase/phosphodiesterase 6)
- CSNK2A1 (casein kinase 2 alpha 1)
- CREBL2 (cAMP responsive element binding protein like 2)
- CLSPN (claspin)
- DIRAS1 (DIRAS family GTPase 1)
- LOC101748353 (uncharacterized LOC101748353)
- TFAP2B (transcription factor AP-2 beta)
- CIB1 (calcium and integrin binding family member 1)
- S100A1 (S100 calcium binding protein A1)
- ADGRB1 (adhesion G protein-coupled receptor B1)
- LOC100859615 (platelet-activating factor receptor-like)
- LOC422993 (interferon-induced transmembrane protein 3-like)
- CRHR2 (corticotropin releasing hormone receptor 2)
- ARHGDIA (Rho GDP dissociation inhibitor alpha)
- ADD2 (adducin 2)
- CTDSP1 (CTD small phosphatase 1)
- LOC770617 (transmembrane protein 100-like)
- IK (IK cytokine)
- RASL10B (RAS like family 10 member B)
- KIAA0232 (KIAA0232)
- WASF3L (WASP family member 3 like)
- EPRS (glutamyl-prolyl-tRNA synthetase)
- EFNB1 (ephrin B1)
- STOML1 (stomatin like 1)

Predicted targets, score 90 to 100 (12):
- DGKG (diacylglycerol kinase gamma)
- MESP2 (mesoderm posterior bHLH transcription factor 2)
- ARID3C (AT-rich interaction domain 3C)
- GNG2 (G protein subunit gamma 2)
- MKNK2 (MAPK interacting serine/threonine kinase 2)
- SERPINH1 (serpin family H member 1)
- HOXC13 (homeobox C13)
- SRC (SRC proto-oncogene, non-receptor tyrosine kinase)
- SLC6A17 (solute carrier family 6 member 17)
- PNKD (paroxysmal nonkinesigenic dyskinesia)
- RHOG (ras homolog family member G)
- AKNA (AT-hook transcription factor)

Transcript models since retired from RefSeq, score 80 or more (32):
- XM_003642629
- XM_003643207
- XM_004940072
- XM_015273318
- XM_015273923
- XM_015274250
- XM_015274582
- XM_015275365
- XM_015278140
- XM_015280412
- XM_015280413
- XM_015280966
- XM_015280967
- XM_015281046
- XM_015283221
- XM_015283222
- XM_015283223
- XM_015283224
- XM_015283225
- XM_015283226
- XM_015283228
- XM_015283651
- XM_015285083
- XM_015292642
- XM_015295038
- XM_015295039
- XM_015295043
- XM_015296347
- XM_015297698
- XM_015300315
- XM_415687
- XM_416971
